Pathway: Notch
Organism: Mus musculus
Source: NetPath, Enrichment Map gene sets
Note: members projected from human orthologs

Genes (51):
- Akt1 (Akt serine/threonine kinase 1)
- Aph1b (aph1 homolog B, gamma secretase subunit)
- App (amyloid beta precursor protein)
- Ccn3 (cellular communication network factor 3)
- Cirsr (corepressor of RBPJ and splicing regulator)
- Cul1 (cullin 1)
- Dll3 (delta like canonical Notch ligand 3)
- Dll4 (delta like canonical Notch ligand 4)
- Dtx1 (deltex 1, E3 ubiquitin ligase)
- Ep300 (E1A binding protein p300)
- Fbxw7 (F-box and WD-40 domain protein 7)
- Fhl1 (four and a half LIM domains 1)
- Furin (furin, paired basic amino acid cleaving enzyme)
- Gsk3b (glycogen synthase kinase 3 beta)
- Hdac2 (histone deacetylase 2)
- Hes1 (hes family bHLH transcription factor 1)
- Hes6 (hairy and enhancer of split 6)
- Jag2 (jagged 2)
- Jak2 (Janus kinase 2)
- Kat2b (K(lysine) acetyltransferase 2B)
- Lef1 (lymphoid enhancer binding factor 1)
- Lfng (LFNG O-fucosylpeptide 3-beta-N-acetylglucosaminyltransferase)
- Maml1 (mastermind like transcriptional coactivator 1)
- Maml2 (mastermind like transcriptional coactivator 2)
- Maml3 (mastermind like transcriptional coactivator 3)
- Mapk1 (mitogen-activated protein kinase 1)
- Mapk3 (mitogen-activated protein kinase 3)
- Mfng (MFNG O-fucosylpeptide 3-beta-N-acetylglucosaminyltransferase)
- Ncor1 (nuclear receptor co-repressor 1)
- Ncor2 (nuclear receptor co-repressor 2)
- Ncstn (nicastrin)
- Nfkb1 (nuclear factor of kappa light polypeptide gene enhancer in B cells 1, p105)
- Notch2 (notch 2)
- Notch4 (notch 4)
- Pik3r1 (phosphoinositide-3-kinase regulatory subunit 1)
- Psen2 (presenilin 2)
- Rbpj (recombination signal binding protein for immunoglobulin kappa J region)
- Rbx1 (ring-box 1)
- Rela (Rela proto-oncogene, NFKB subunit)
- Ring1 (ring finger protein 1)
- Sap30 (Sin3A associated protein 30)
- Sin3a (SIN3 transcription regulator family member A)
- Skp1 (S-phase kinase-associated protein 1)
- Skp2 (S-phase kinase-associated protein 2)
- Smad1 (SMAD family member 1)
- Smad3 (SMAD family member 3)
- Spen (spen family transcription repressor)
- Src (src proto-oncogene, non-receptor tyrosine kinase)
- Stat3 (signal transducer and activator of transcription 3)
- Tcf3 (transcription factor 3)
- Yy1 (YY1 transcription factor)
